Organism: Homo sapiens
Source: TFLink, small-scale evidence

Targets (2):
- MUC1 (mucin 1, cell surface associated): inferred by curator [TRRUST]; PMID 17717071, 29087512
- VDR (vitamin D receptor): inferred by curator [TRRUST]; PMID 22564762, 29087512

Transcription factor: PIAS4 (protein inhibitor of activated STAT 4)
